# p53R172H cSCC, dataset: 13c203458e464c3efa3c9af489c016e2

Organism: Homo sapiens
Source: Enrichr library Enrichr Users Contributed Lists 2020
Set type: gene lists contributed by users
Resource: https://maayanlab.cloud/Enrichr

Genes (32):
- ANO6 (anoctamin 6)
- ARHGAP12 (Rho GTPase activating protein 12)
- DYRK1A (dual specificity tyrosine phosphorylation regulated kinase 1A)
- FBXO11 (F-box protein 11)
- GBF1 (golgi brefeldin A resistant guanine nucleotide exchange factor 1)
- GIGYF2 (GRB10 interacting GYF protein 2)
- JMJD1C (jumonji domain containing 1C)
- KANSL1 (KAT8 regulatory NSL complex subunit 1)
- KANSL1L (KAT8 regulatory NSL complex subunit 1 like)
- KCTD1 (potassium channel tetramerization domain containing 1)
- LARP4B (La ribonucleoprotein 4B)
- LIMS1 (LIM zinc finger domain containing 1)
- LRP6 (LDL receptor related protein 6)
- MAPRE2 (microtubule associated protein RP/EB family member 2)
- MRPS27 (mitochondrial ribosomal protein S27)
- NCOR2 (nuclear receptor corepressor 2)
- NF1 (neurofibromin 1)
- OSBPL8 (oxysterol binding protein like 8)
- PCM1 (pericentriolar material 1)
- PDS5B (PDS5 cohesin associated factor B)
- PLCG2 (phospholipase C gamma 2)
- PSME4 (proteasome activator subunit 4)
- RBPJ (recombination signal binding protein for immunoglobulin kappa J region)
- RNF13 (ring finger protein 13)
- SHOC2 (SHOC2 leucine rich repeat scaffold protein)
- SLC6A6 (solute carrier family 6 member 6)
- SMURF2 (SMAD specific E3 ubiquitin protein ligase 2)
- SPRED2 (sprouty related EVH1 domain containing 2)
- TMEM170B (transmembrane protein 170B)
- TNS1 (tensin 1)
- TTC39B (tetratricopeptide repeat domain 39B)
- ZMIZ1 (zinc finger MIZ-type containing 1)
